GO term: RNA folding
Species: Rattus norvegicus
Database: Gene Ontology annotations
Description: The process of assisting in the covalent and noncovalent assembly of single or multimeric RNAs into the correct tertiary structure.
Identifier: GO:0034337
Parent terms: is a cellular process
Aspect: biological process
Evidence codes: IEA electronic annotation; ISO sequence orthology; ISS sequence or structural similarity

Genes annotated directly (1):
- Wrap53 (WD repeat containing, antisense to TP53): involved in, ISS; IEA; ISO

Genes annotated directly: involved in, IEA (6):
- Alyref (Aly/REF export factor)
- Eral1 (Era-like 12S mitochondrial rRNA chaperone 1)
- Imp4 (IMP U3 small nucleolar ribonucleoprotein 4)
- Mcat (malonyl-CoA-acyl carrier protein transacylase)
- Mterf4 (mitochondrial transcription termination factor 4)
- Noa1 (nitric oxide associated 1)
